# cerebellum vasculature morphogenesis

Organism: Macaca mulatta
Source: Gene Ontology annotations
Aspect: biological process
Evidence codes: IEA electronic annotation

The process in which the vasculature of the cerebellum is generated and organized.

Genes annotated directly (1):
- FZD4 (frizzled class receptor 4): involved in, IEA

Identifier: GO:0061301
Parent terms: is a anatomical structure morphogenesis; part of cerebellum development; part of cerebellum vasculature development
